Organism: Schizosaccharomyces pombe
Source: PomBase single-locus phenotype annotations

Genes whose perturbation gives this phenotype (1):
- klp3 (kinesin-like protein Klp3): klp3delta (deletion, microscopy) PMID:10641037

Phenotype: normal mitochondrial distribution
A cellular process phenotype observed in the vegetative growth phase of the life cycle in which mitochondrial localization is normal.
Identifier: FYPO:0007912
Synonyms: normal mitochondrial localization
Parent terms: is a normal organelle localization
